Organism: Homo sapiens
Source: miEAA, GO Annotations indirect mature

microRNAs (23):
hsa-miR-130a-3p, hsa-miR-130b-3p, hsa-miR-1827, hsa-miR-1910-3p, hsa-miR-2467-3p, hsa-miR-26b-5p, hsa-miR-301a-3p, hsa-miR-301b-3p, hsa-miR-335-5p, hsa-miR-3666, hsa-miR-423-3p, hsa-miR-4295, hsa-miR-454-3p, hsa-miR-4649-3p, hsa-miR-485-5p, hsa-miR-5690, hsa-miR-6511a-5p, hsa-miR-665, hsa-miR-6746-5p, hsa-miR-6771-5p, hsa-miR-6884-5p, hsa-miR-7160-5p, hsa-miR-8485

microRNA set: plasma membrane proton-transporting V-type ATPase complex (GO:0033181)
